Set: PMC2998559__F1
Species: Homo sapiens
Database: Harmonizome dataset PFOCR Pathway Figure Associations 2024
Description: Model Depicting major molecules and events in mast cell activation (Pathway Figure Optical Character Recognition, )
Study: PMC2998559
Link: https://pfocr.wikipathways.org/figures/PMC2998559__F1.html
Set type: pathway
Association: protein-pathway associations extracted from figures in published literature
Measurement: association by literature curation

Genes (9):
STIM1, SYK, BTK, LAT, ORAI1, GRB2, GAB2, MALT1, LYN
